Yaba monkey tumor virus MHC-like TNF binding protein
Homo sapiens, Enrichr library Virus-Host PPI P-HIPSTer 2020

Set type: human proteins that interact, or are predicted to interact, with a virus or viral protein
Resource: http://phipster.org/

Genes (53):
- HLA-DQB2 (major histocompatibility complex, class II, DQ beta 2)
- AP2A1 (adaptor related protein complex 2 subunit alpha 1)
- ARHGEF4 (Rho guanine nucleotide exchange factor 4)
- MSN (moesin)
- VTCN1 (V-set domain containing T cell activation inhibitor 1)
- HLA-DPB1 (major histocompatibility complex, class II, DP beta 1)
- SIRPB1 (signal regulatory protein beta 1)
- YWHAH (tyrosine 3-monooxygenase/tryptophan 5-monooxygenase activation protein eta)
- YWHAZ (tyrosine 3-monooxygenase/tryptophan 5-monooxygenase activation protein zeta)
- RBL1 (RB transcriptional corepressor like 1)
- YWHAE (tyrosine 3-monooxygenase/tryptophan 5-monooxygenase activation protein epsilon)
- EZR (ezrin)
- MICA (MHC class I polypeptide-related sequence A)
- YWHAB (tyrosine 3-monooxygenase/tryptophan 5-monooxygenase activation protein beta)
- LILRB2 (leukocyte immunoglobulin like receptor B2)
- HLA-DRB1 (major histocompatibility complex, class II, DR beta 1)
- LILRB1 (leukocyte immunoglobulin like receptor B1)
- STAT1 (signal transducer and activator of transcription 1)
- SFN (stratifin)
- YWHAG (tyrosine 3-monooxygenase/tryptophan 5-monooxygenase activation protein gamma)
- SRC (SRC proto-oncogene, non-receptor tyrosine kinase)
- A8MT79
- HLA-DRB3 (major histocompatibility complex, class II, DR beta 3)
- CD1C (CD1c molecule)
- STAT3 (signal transducer and activator of transcription 3)
- HLA-B (major histocompatibility complex, class I, B)
- KIR3DS1 (killer cell immunoglobulin like receptor, three Ig domains and short cytoplasmic tail 1)
- YWHAQ (tyrosine 3-monooxygenase/tryptophan 5-monooxygenase activation protein theta)
- HLA-C (major histocompatibility complex, class I, C)
- TRGC1 (T cell receptor gamma constant 1)
- TNFSF14 (TNF superfamily member 14)
- ITGA4 (integrin subunit alpha 4)
- CD40LG (CD40 ligand)
- CADM2 (cell adhesion molecule 2)
- TNF (tumor necrosis factor)
- ATM (ATM serine/threonine kinase)
- FN1 (fibronectin 1)
- HLA-DRB4 (major histocompatibility complex, class II, DR beta 4)
- GRB2 (growth factor receptor bound protein 2)
- BRCA1 (BRCA1 DNA repair associated)
- VCAM1 (vascular cell adhesion molecule 1)
- EGFR (epidermal growth factor receptor)
- TERF2 (telomeric repeat binding factor 2)
- TAPBPL (TAP binding protein like)
- HLA-G (major histocompatibility complex, class I, G)
- HLA-H (major histocompatibility complex, class I, H (pseudogene))
- CD8A (CD8 subunit alpha)
- TRBC2 (T cell receptor beta constant 2)
- B2M (beta-2-microglobulin)
- TRDC (T cell receptor delta constant)
- HLA-DMA (major histocompatibility complex, class II, DM alpha)
- HLA-A (major histocompatibility complex, class I, A)
- TRGC2 (T cell receptor gamma constant 2)
